rRNA processing
Arabidopsis thaliana, Gene Ontology annotations

Any process involved in the conversion of a primary ribosomal RNA (rRNA) transcript into one or more mature rRNA molecules.

Identifier: GO:0006364
Parent terms: is a RNA processing; is a rRNA metabolic process; part of ribosome biogenesis
Child terms with annotated genes: rRNA modification (47); maturation of 5.8S rRNA (40); maturation of LSU-rRNA (41); maturation of 4.5S rRNA (2); endonucleolytic cleavage of tricistronic rRNA transcript (SSU-rRNA, 5.8S rRNA, LSU-rRNA) (21); maturation of 5S rRNA (2); rRNA 5'-end processing (10); endonucleolytic cleavage of tetracistronic rRNA transcript (SSU-rRNA, LSU-rRNA, 4.5S-rRNA, 5S-rRNA) (1); maturation of SSU-rRNA (52); rRNA 3'-end processing (16); chloroplast rRNA processing (25)
Aspect: biological process
Evidence codes: IBA biological aspect of ancestor; IDA direct assay; IEA electronic annotation; IGI genetic interaction; IMP mutant phenotype; IPI physical interaction; ISS sequence or structural similarity; TAS traceable author statement

Genes annotated directly (52):
- AT1G08410 (P-loop containing nucleoside triphosphate hydrolases superfamily protein): acts upstream of or within, IMP PMID:25319368
- AT1G15420 (WD repeat protein): acts upstream of or within, IPI with SWA1, AT5G11240 PMID:26555280
- AT1G18850 (uncharacterized protein): acts upstream of or within, IPI with SWA1, AT5G11240 PMID:26555280
- AT1G29250 (Alba DNA/RNA-binding protein): acts upstream of or within, IMP PMID:30576513
- AT1G31660 (bystin-like protein): acts upstream of or within, IMP PMID:23382868 | involved in, IBA
- AT1G52930 (Ribosomal RNA processing Brix domain protein): acts upstream of or within, IMP PMID:25605960 | involved in, IEA
- AT1G66260 (RNA-binding (RRM/RBD/RNP motifs) family protein): acts upstream of or within, IMP PMID:30576513
- AT1G70200 (RNA-binding (RRM/RBD/RNP motifs) family protein): acts upstream of or within, IMP PMID:27138552
- AT2G01640 (ribosome biogenesis protein): involved in, IMP PMID:33793900
- AT2G34160 (Alba DNA/RNA-binding protein): acts upstream of or within, IMP PMID:30576513
- AT3G01160 (pre-rRNA-processing ESF1-like protein): involved in, IEA; IBA
- AT3G07170 (Sterile alpha motif (SAM) domain-containing protein): acts upstream of or within, IMP PMID:30576513
- AT3G11964 (RIBOSOMAL RNA PROCESSING 5): acts upstream of or within, IMP PMID:23382868 | involved in, IEA
- AT3G15460 (Ribosomal RNA processing Brix domain protein): acts upstream of or within, IMP PMID:25605960 | involved in, IEA
- AT3G23620 (Ribosomal RNA processing Brix domain protein): acts upstream of or within, IMP PMID:30210511 | involved in, IEA
- AT4G02400 (U3 ribonucleoprotein (Utp) family protein): involved in, IEA; IBA
- AT4G17720 (RNA-binding (RRM/RBD/RNP motifs) family protein): acts upstream of or within, IMP PMID:30576513
- AT4G25550 (Cleavage/polyadenylation specificity factor, 25kDa subunit): acts upstream of or within, IMP PMID:30576513
- AT5G02645 (ncRNA): acts upstream of or within, IMP PMID:36005862
- AT5G08600 (U3 ribonucleoprotein (Utp) family protein): involved in, IEA; IBA
- AT5G11010 (Pre-mRNA cleavage complex II protein family): involved in, ISS
- AT5G11240 (transducin family protein / WD-40 repeat family protein): acts upstream of or within, IPI with SWA1 PMID:26555280
- AT5G35910 (Polynucleotidyl transferase, ribonuclease H fold protein with HRDC domain-containing protein): acts upstream of or within, IMP PMID:18285452
- AT5G38720 (ribosomal RNA-processing 7 protein): acts upstream of or within, IMP PMID:30361235 | involved in, IBA
- AT5G41190 (RNA-binding NOB1-like protein): acts upstream of or within, IDA PMID:23382868; IMP PMID:23382868 | involved in, IEA
- AT5G53770 (Nucleotidyltransferase family protein): acts upstream of or within, IMP PMID:26216451
- AT5G66470 (GTP-binding protein Era-like protein): involved in, ISS
- CFM3B (CRM family member 3B): involved in, IMP PMID:32143506
- CLPR1 (CLP protease proteolytic subunit 1): involved in, IMP PMID:20935174
- CRB (chloroplast RNA binding protein): acts upstream of or within, IGI with CSP41A PMID:18398686
- CSP41A (chloroplast stem-loop binding protein of 41 kDa): acts upstream of or within, IGI with CRB PMID:18398686
- DRH1 (DEAD box RNA helicase 1): acts upstream of or within, IMP PMID:30576513
- EMB2271 (Transducin/WD40 repeat-like superfamily protein): acts upstream of or within, ISS PMID:16054306
- EMB269 (GTP1/OBG family protein): acts upstream of or within, IMP PMID:22380942
- EMB2730 (Ribonuclease II/R family protein): acts upstream of or within, IMP PMID:15891117
- EMB2762 (CCAAT-binding factor): acts upstream of or within, IMP PMID:23382868
- EMB2777 (Sas10/U3 ribonucleoprotein (Utp) family protein): acts upstream of or within, IMP PMID:27792779
- FZF (Zinc finger protein 622): acts upstream of or within, IMP PMID:31914389
- IMP4 (Ribosomal RNA processing Brix domain protein): acts upstream of or within, TAS PMID:14505352 | involved in, IEA; IBA
- La1 (La protein 1): acts upstream of or within, IMP PMID:30576513
- MEE34 (Mov34/MPN/PAD-1 family protein): acts upstream of or within, IMP PMID:30576513
- MTR4 (RNA helicase, ATP-dependent, SK12/DOB1 protein): acts upstream of or within, IMP PMID:21682783
- NUC-L1 (nucleolin like 1): acts upstream of or within, IMP PMID:17286797
- POP1 (ribonuclease Ps): acts upstream of or within, IMP PMID:22549728
- POP4 (ribonuclease P family protein): acts upstream of or within, IMP PMID:22549728 | involved in, IBA
- PPAN (PETER PAN-like protein): involved in, IMP PMID:37146691; IEA
- PWP2 (periodic tryptophan protein 2): acts upstream of or within, IMP PMID:23382868
- RFC3: involved in, IMP PMID:32143506
- RH36 (RNA helicase 36): acts upstream of or within, IMP PMID:20378763 | involved in, IBA
- RID2 (S-adenosyl-L-methionine-dependent methyltransferases superfamily protein): acts upstream of or within, IMP PMID:21401745 | involved in, IBA; IEA
- SVR3 (elongation factor family protein): involved in, IMP PMID:21187014
- SWA1 (transducin family protein / WD-40 repeat family protein): acts upstream of or within, IMP PMID:15980260 | involved in, IEA; IBA

Genes annotated directly: involved in, IEA (47):
AT1G04230 AT1G12244 AT1G12650 AT1G26550 AT1G50000 AT1G60230 AT1G76050 AT2G25870 AT2G39670 AT2G40360 AT2G48100 AT3G15080 AT3G19630 AT3G27970 AT3G52905 AT4G04940 AT4G18900 AT4G18905 AT4G25730 AT4G34730 AT4G35370 AT5G10070 AT5G10605 AT5G10620 AT5G12220
AT5G14050 AT5G20600 AT5G36980 AT5G38747 AT5G40310 AT5G43720 AT5G46420 AT5G48240 AT5G50110 AT5G52490 AT5G66540 DCL1 DIM1A DIM1B EDA14 FIB1 FIB2 MEE49 NOF1 PFC1 SVR1 TOZ

Genes annotated directly: involved in, IBA (18):
- EMB1687 (ribonuclease P family protein / Rpp14 family protein)
- AT5G16130 (Ribosomal protein S7e family protein)
- AT1G29320 (Transducin/WD40 repeat-like superfamily protein)
- RID3 (Transducin/WD40 repeat-like superfamily protein)
- AT2G45710 (Zinc-binding ribosomal protein family protein)
- AT2G19385 (zinc ion binding protein)
- RNEE/G (RNAse E/G-like protein)
- AT3G61111 (Zinc-binding ribosomal protein family protein)
- AT3G22660 (rRNA processing protein-like protein)
- AT2G40430 (Nop53 protein)
- AT5G47930 (Zinc-binding ribosomal protein family protein)
- AT1G48830 (Ribosomal protein S7e family protein)
- STRS1 (DEA(D/H)-box RNA helicase family protein)
- AT5G54910 (DEA(D/H)-box RNA helicase family protein)
- AT3G02560 (Ribosomal protein S7e family protein)
- RS27A (ribosomal protein S27)
- emb2746 (RNA-metabolising metallo-beta-lactamase family protein)
- AT4G40000 (S-adenosyl-L-methionine-dependent methyltransferases superfamily protein)

Further genes annotated to more specific terms (141):
AT1G01080, AT1G06560, AT1G06720, AT1G10490, AT1G12800, AT1G15250, AT1G22270, AT1G23280, AT1G26530, AT1G45230, AT1G52300, AT1G54310, AT1G54440, AT1G55140, AT1G55790, AT1G55800, AT1G55803, AT1G56345, AT1G60000, AT1G60080, AT1G69070, AT1G71280, AT1G71370, AT1G72270, AT1G77030,
AT1G78190, AT1G78910, AT1G80750, AT2G01250, AT2G09990, AT2G11045, AT2G17240, AT2G19870, AT2G31150, AT2G32415, AT2G37220, AT2G37990, AT2G39390, AT2G44120, AT2G46230, AT2G47610, AT3G02080, AT3G03920, AT3G04230, AT3G06530, AT3G09500, AT3G09720, AT3G10090, AT3G10530, AT3G13580,
AT3G13740, AT3G15140, AT3G16080, AT3G18600, AT3G19440, AT3G21540, AT3G23700, AT3G24080, AT3G24506, AT3G28230, AT3G28460, AT3G46630, AT3G50090, AT3G51270, AT3G52260, AT3G53890, AT3G55170, AT3G57000, AT3G57940, AT3G60770, AT3G62870, AT4G21770, AT4G26485, AT4G26600, AT4G28200,
AT4G28820, AT4G30990, AT5G02610, AT5G03850, AT5G05450, AT5G06360, AT5G08180, AT5G10910, AT5G13830, AT5G14520, AT5G15520, AT5G15550, AT5G18180, AT5G18380, AT5G20160, AT5G22100, AT5G25030, AT5G25800, AT5G26180, AT5G27700, AT5G46580, AT5G51140, AT5G56060, AT5G56075, AT5G59460,
AT5G61170, AT5G61330, AT5G62440, AT5G65900, AT5G66180, BPG2, CER7, CP29, CP31B, CP33, DOT2, EDA7, eIF6A, eIF6B, EMB25, EMB2788, EMB3113, FAS4, HEN2, LSM6A, LSM6B, MORF2, NAP57, NOP10, OLI2,
PSRP2, PUM23, RAP, RBP31, RH39, RHON1, RPS13A, RPS28, RRP4, RRP45a, SDN1, SDN2, SDN3, XRN2, XRN3, YAO
